# PMC4498179-srep11671-s1.pdf-225-HOXA13 HOXA13

Organism: Homo sapiens
Source: Enrichr library Rummagene transcription factors
Set type: gene sets mined from supplementary tables of open-access papers
Resource: https://rummagene.com/

Genes (69):
TONSL, UGT2B7, RHOV, MAGEA9B, SACK1B, PDK1, UGT2B10, PAX9, KRT75, SPC25, MAGEA8, MAGEA1, PITX1, EIF4EBP1, MAGEA4, CDCA4, MRPL12, DEPDC1, HYLS1, MAGEA12, UGT2B4, DIO2, RCCD1, MARK1, SLC7A5,
HASPIN, E2F7, UGT2B11, MAGEA10, NXPH4, UGT2B17, MAGEA11, PDCD2L, ZNF367, MAGEA3, PLK1, TBC1D31, MIX23, UGT2B28, RFWD3, NRTN, PIK3R2, MAGEA6, PFN2, CENPH, CTSV, CTSL, MAGEA2, IGFL3, HMGA2,
MAGEA2B, TMEM201, UGT2B15, SNRPF, TMPO, IL11, CHTF18, IGFL2, TIPIN, MAGEA9, RCC2, PUS7, PROM2, EDARADD, KNTC1, NEMP1, NCAPD2, CDC7, IGFL4

Study: PMC4498179
